Transcription factor: THAP5 (THAP domain containing 5)
Species: Homo sapiens
Database: ChEA3 tissue library, retina
Content: genes co-expressed with the factor in samples of this tissue

Co-expressed genes (300):
UBE2W, JAK2, HSPA4L, ZRANB1, CEP44, ARFGEF1, DNAJB14, DPY19L1P1, PDHX, CFAP43, CCDC186, LIN7C, TMF1, ANKRD42, NKIRAS1, RO60, PGGT1B, SHOC2, APPL1, EXOC8, RAB33B, HACE1, RALGAPA1, PARG, TMEM232,
MAP3K1, GRK4, R3HCC1L, CCSER1, C2orf69, UFL1, CCSAP, DNAI7, ANKAR, FBXL17, TRIM23, HOOK1, FSBP, KBTBD3, ACBD5, GPATCH11, SENP6, IGSF11, LIN54, MYNN, EXOC6, ZC3H6, SWT1, SCLT1, FAM171B,
KLHDC1, KIF27, ABHD17B, GCC2, LRRIQ1, CATSPERT, FBXO8, NDUFS1, ZFAND4, AL513412.1, ARHGAP12, SGTB, EYS, DNAAF11, RNF170, PARGP1, ARL13B, BAG4, ASAH2B, SYDE2, NEK1, TMEM67, STX3, SETD3, CWF19L2,
BRD10, UBL3, ZNF639, PIWIL4, IMPG2, VWA8, DHTKD1, FSTL5, CCDC62, PCDHAC1, ZNF876P, TBCEL, RAD54B, CD47, HSPA4, FSD1L, ZDBF2, GPR160, DENND5B, LNPK, AL356053.1, CEP70, TRPC1, PRELID2, NPAT,
ARHGAP5, CDK13, UBR3, CREBRF, AGTPBP1, WDR17, SFMBT2, RAB3GAP2, STPG2, BBS9, GKAP1, RSRC1, TSLIG2, CCDC7, LIFR, CAMSAP1, DNHD1, AKAP9, ACSL6, TTC33, MAN1A2, CDKL4, CEP112, DNAH7, HYCC2,
ZNF800, IFT70A, ZNF782, ANKRD12, ULK4, ZCCHC7, DENND4A, BMS1P7, DISC1, KDM4C, MTFR1, SEC62, TBC1D12, HECTD1, UTP23, RAB28, NEK4, ATF7IP2, TIGD4, LRRC37A15P, ATP11B, ZNF791, RBSN, ZZZ3, ZDHHC2,
RSBN1L, PDCL, GOLGA4, GALK2, EML6, ZBTB11, GSKIP, RIMS2, CCDC126, SSX2IP, SV2B, STAM2, TMED4, SLC4A7, LYST, ZNF394, MICU3, CPE, SPATA7, RNF19A, LRRC8B, CSPP1, PCCA, SEC24B, DYNC2H1,
ZNF148, PNPLA8, RP11-206L10.8, CASP8AP2, BBS7, RP1, THSD7B, OMA1, FBXO34, HIPK3, CCDC146, FGD4, C1QL3, MYO3B, TULP4, ITPR2, GUCA1B, AHI1, MTMR9, USP12, CDC40, SDE2, RASGRF2, CLEC4A, USH2A,
VPS37A, ELOVL4, PRKD3, ALG10B, CROT, CADM2, CLCN3, GAN, MYO3A, EML5, TMED8, KRT8P46, PCDH15, KLHL8, THSD1, C1orf141, PNRC1, PRKAA2, SPAG16, SCAMP1, USP45, FAM185BP, PTAR1, LRGUK, ATP6V1A,
AIPL1, SCAF8, ZUP1, AGGF1, RP11-582E3.4, RBP3, ZNF569, LHFPL3, SLC1A2, OXR1, SNTG2, FAM169A, FRMPD2, BLTP3B, CHRM4, PPP2R2B, RORA, ATE1, XIAP, CPLX4, ZGRF1, SP4, LRIF1, PDE8A, ANO2,
AC026348.1, TMEM237, HTR4, FEM1C, SPATA6, ARK2N, SLC30A9, SLC8A1, ZBTB44, CRX, UNC119, RIMS1, MGAT4A, ZBTB43, ZBTB34, CPEB3, STRN3, PLCXD2, RBM27, PIK3R4, PLA2G12B, ZPBP, FAM20B, FRMPD2B, BCAS2,
ARHGAP42, FBXL3, GAPVD1, SAXO6, FAM149A, PROM1, SMU1, TDH, RP3-400B16.2, PTER, TOGARAM1, MLH3, LARP1B, LNP1, LMTK2, RNGTT, LRRC39, ZDHHC21, DCLK3, PPM1A, ZBTB6, ZBTB24, CFAP47, PDZD8, ZNF91
